Organism: Homo sapiens
Source: Probes & Drugs

Targets (11):
- ADAM17 (ADAM metallopeptidase domain 17): biochemical pActivity 5.62
- MEP1B (meprin A subunit beta): biochemical pActivity 5.42
- MMP1 (matrix metallopeptidase 1): biochemical pActivity 6.21
- MMP12 (matrix metallopeptidase 12): biochemical pActivity 8.7
- MMP13 (matrix metallopeptidase 13): biochemical pActivity 8.62
- MMP14 (matrix metallopeptidase 14): biochemical pActivity 7.16
- MMP2 (matrix metallopeptidase 2): biochemical pActivity 8.7
- MMP3 (matrix metallopeptidase 3): biochemical pActivity 6.5
- MMP7 (matrix metallopeptidase 7): biochemical pActivity 5.3
- MMP8 (matrix metallopeptidase 8): biochemical pActivity 8.1
- MMP9 (matrix metallopeptidase 9): biochemical pActivity 7.47

Compound: PD180037
